obsessive-compulsive disorder
Drosophila melanogaster, Alliance of Genome Resources disease annotations

An anxiety disorder that involves unwanted and repeated thoughts, feelings, ideas, sensations (obsessions), or behaviors that make them feel driven to do something (compulsions).

Identifier: DOID:10933
Synonyms: anancastic neurosis; anankastic personality; obsessive-compulsive disorders; obsessive-compulsive neuroses; obsessive-compulsive neurosis; OCD
Parent terms: is a anxiety disorder
Evidence codes: IEA electronic annotation

Associated genes (4):
- CrebB (Cyclic-AMP response element binding protein B): implicated via orthology, IEA based on Creb1 (Rno)
- SerT (Serotonin transporter): implicated via orthology, IEA based on SLC6A4 (Hsa)
- 5-HT2B (5-hydroxytryptamine (serotonin) receptor 2B): implicated via orthology, IEA based on HTR2A (Hsa)
- Ras85D (Ras oncogene at 85D): implicated via orthology, IEA based on HRAS (Hsa)
